Organism: Homo sapiens
Source: Harmonizome
Phenotype-causing gene mutations of human phenotypes from disease knowledgebases

## vitamin b12 deficiency
A vitamin metabolic disorder that results from low blood levels of vitamin B12. (Human Disease Ontology, DOID_0050731)
Genes: GUCY2C

## juvenile myelomonocytic leukemia
OMIM mapping confirmed by DO. [SN]. (Human Disease Ontology, DOID_0050458)
Genes: ARHGAP26, CBL, KRAS, NF1, PTPN11

## fatal liver failure in infancy
Genes: NPC1

## elevated long chain fatty acids
Increased concentration of long-chain fatty acid. (Human Phenotype Ontology, HP_0003455)
Genes: ABCD1, CPT2, PEX1, PEX19, PEX5

## absent pubic hair
Absence of pubic hair. (Human Phenotype Ontology, HP_0002555)
Genes: GJB6

## abnormality of the mastoid
An abnormality of the mastoid process, which is the conical prominence projecting from the undersurface of the mastoid portion of the temporal bone. (Human Phenotype Ontology, HP_0000264)
Genes: NBN, RAG1, RAG2

## abnormal intraocular pressure
An anomaly in the amount of force per unit area exerted by the intraocular fluid within the eye. (Human Phenotype Ontology, HP_0012632)
Genes: CYP1B1, HMX1, LTBP2, PXDN

## aplastic/hypoplastic lacrimal glands
Absence or underdevelopment of the lacrimal gland. (Human Phenotype Ontology, HP_0008038)
Genes: FGF10, FGFR2, FGFR3

## abnormality of cells of the monocyte/macrophage lineage
Genes: ELANE, G6PC3, GATA2, GFI1

## midline facial capillary hemangioma
Genes: GLI3

## juvenile zonular cataracts
Genes: RECQL4

## abnormal male germ cell morphology
A structural anomaly of a male reproductive cell. (Human Phenotype Ontology, HP_0012863)
Genes: DPY19L2, KLHL10, SEPTIN12

## crohn's disease
An intestinal disease that involves inflammation located_in intestine. (Human Disease Ontology, DOID_8778)
Genes: IGHM

## tombstone-shaped proximal phalanges
Genes: FLNB

## distal sensory loss of all modalities
Genes: CCT5, SPTLC1

## short tubular bones (hand)
Genes: COL2A1

## blotching pigmentation of the skin
Genes: DST, LIFR

## abnormality of epidermal morphology
An abnormality of the morphology of the epidermis. (Human Phenotype Ontology, HP_0011124)
Genes: ATP2C1, DSG1, DSP, HLA-B, KRT2

## abnormal circulating aldosterone
Genes: CYP11B1, CYP11B2, HSD11B2, NR3C2

## aplasia of the sweat glands
Absence of the sweat glands. (Human Phenotype Ontology, HP_0011136)
Genes: CHUK, NFKBIA

## poor gross motor coordination
Genes: NDN, PDHX, SNRPN

## anterior encephalocele
Genes: VSX1

## hypoplastic acetabulae
Underdeveloped acetabulae. (Human Phenotype Ontology, HP_0003274)
Genes: ARSB, DYM, GLB1

## lung adenocarcinoma
A non-small cell lung carcinoma that derives_from epithelial cells of glandular origin. (Human Disease Ontology, DOID_3910)
Genes: BAP1, TP53

## third degree atrioventricular block
Genes: PTPN11, SCN5A

## anterior bowing of long bones
An abnormal anterior curvature of a long bone. (Human Phenotype Ontology, HP_0006473)
Genes: HSPG2

## fragmented epiphyses
Fragmented appearance of the epiphyses. (Human Phenotype Ontology, HP_0100168)
Genes: COMP

## left ventricular septal hypertrophy
Genes: GLA, MYL2, SYNE1

## decreased distal sensory nerve action potential
A reduction in the amplitude of sensory nerve action potential in distal nerve segments. This feature is measured by nerve conduction studies. (Human Phenotype Ontology, HP_0007230)
Genes: TRPV4

## hypoplasia of the ovary
Developmental hypoplasia of the ovary. (Human Phenotype Ontology, HP_0008724)
Genes: DHH, PTPN11


Collection: HPO Gene-Disease Associations
